# CDX1 (caudal type homeobox 1)

Organism: Homo sapiens
Source: TFLink, small-scale evidence

Targets (9):
- CLDN2 (claudin 2): inferred by curator [TFactS_via_DoRothea]; PMID 11934881, 22761861
- POSTN (periostin): inferred by curator [TRRUST]; PMID 22215184, 29087512
- PTGS2 (prostaglandin-endoperoxide synthase 2): inferred by curator [TRRUST]; PMID 29087512, 21613300
- KRT20 (keratin 20): inferred by curator [TRRUST]; PMID 29087512, 19188603
- IRF2BP2 (interferon regulatory factor 2 binding protein 2): inferred by curator [TRRUST]; PMID 23185413, 29087512
- TBP (TATA-box binding protein): inferred by curator [TRRUST]; PMID 17158164, 29087512
- PCNA (proliferating cell nuclear antigen): inferred by curator [TRRUST]; PMID 29087512, 11743638
- DSC2 (desmocollin 2): chromatin immunoprecipitation assay, electrophoretic mobility shift assay, inferred by curator [HTRI, TRRUST]; PMID 18819935, 29087512, 22900683
- PPARG (peroxisome proliferator activated receptor gamma): inferred by curator [TFactS_via_DoRothea, TRRUST]; PMID 19059241, 22761861, 29087512
